SREBP signaling pathway
Sus scrofa, Gene Ontology annotations

The series of molecular signals from the endoplasmic reticulum to the nucleus generated as a consequence of decreased levels of one or more sterols (and in some yeast, changes in oxygen levels) and which proceeds through activation of a sterol response element binding transcription factor (SREBP) to result in up-regulation of target gene transcription.

Identifier: GO:0032933
Synonyms: endoplasmic reticulum to nucleus sterol response pathway; endoplasmic reticulum-nuclear sterol response pathway; ER to nucleus sterol response pathway; ER-nuclear sterol response pathway; positive regulation of sterol regulatory element binding protein target gene transcription; positive regulation of sterol regulatory element binding protein target gene transcription involved in sterol depletion response
Parent terms: is a ER-nucleus signaling pathway; is a cellular response to sterol depletion
Aspect: biological process
Evidence codes: IBA biological aspect of ancestor; IEA electronic annotation; ISS sequence or structural similarity

Genes annotated directly (6):
- SCAP (SREBF chaperone): involved in, IEA; IBA; ISS
- SREBF1 (sterol regulatory element binding transcription factor 1): involved in, IEA; ISS
- SREBF2 (sterol regulatory element binding transcription factor 2): involved in, IEA
- INSIG1 (insulin induced gene 1): involved in, IBA; IEA
- INSIG2 (insulin induced gene 2): involved in, ISS; IBA; IEA
- ERLIN2 (ER lipid raft associated 2): involved in, IBA; IEA
